microRNA set: positive regulation of phospholipase C activity (GO:0010863)
Species: Mus musculus
Database: miEAA, GO Annotations indirect mature

microRNAs (42):
mmu-miR-5127 mmu-miR-129-1-3p mmu-miR-302b-3p mmu-miR-690 mmu-miR-15a-5p mmu-miR-16-5p mmu-miR-200a-3p mmu-miR-495-3p mmu-miR-24-3p mmu-miR-302a-3p mmu-miR-9-5p mmu-miR-324-3p mmu-miR-216a-5p mmu-miR-200b-3p mmu-miR-669b-5p mmu-miR-429-3p mmu-miR-129-2-3p mmu-miR-340-5p mmu-miR-3110-5p mmu-miR-362-5p mmu-miR-5125 mmu-miR-294-3p mmu-miR-295-3p mmu-miR-3085-3p mmu-miR-223-3p
mmu-miR-1192 mmu-miR-291a-3p mmu-miR-19b-3p mmu-miR-200c-3p mmu-miR-219a-5p mmu-miR-3064-5p mmu-miR-105 mmu-miR-29a-3p mmu-miR-125b-1-3p mmu-miR-29b-1-5p mmu-miR-149-5p mmu-let-7b-5p mmu-miR-150-5p mmu-miR-541-5p mmu-miR-181a-5p mmu-miR-302d-3p mmu-miR-301b-3p
